PFOCR Pathways 2023
Organism: Homo sapiens
Source: Enrichr
Each entry lists genes read from a pathway figure of a published paper.

## PMC8063606 F2
Genes: LATS2, YAP1, LATS1, MST1, SAV1

## PMC7326927 F10
Genes: IL4, IL4R, HIF1A, CD200R1, PFKP, CD200

## PMC6789122 F7
Genes: LEF1, RXRA, CYP11B2, CYP11B1, RARA, WNT4, VEGFA

## PMC7606465 F7
Genes: CDK4, E2F1, CDK2, ATM, TP53, MDM2

## PMC2575728 F2
Genes: LCK, IL2RA, REL, JAK3, EPOR, JAK1, JAK2

## PMC6728578 F9
Genes: MDC1, MRE11, TOPBP1, ATM, BRCA1, RAD50, ATR

## PMC7576257 F1
Genes: XIAP, TRADD, MAK, BAX, FADD, TRAF2, BID

## PMC7215355 F1
Genes: PC, SCD, OSBP, PCX, MTTP, CIDEB, APOE, RAB18

## PMC7692643 F6
Genes: LATS2, LATS1, GSK3B, APC, TAFAZZIN, MST1, CCN2, CCN1

## PMC7113111 F1
Genes: UNK, TRAF2, ATF6, EIF2A, ATF4

## PMC6500576 F2
Genes: OCA2, ROCK1, TRPC5, STAT3, PLP2, FOXO1, JAK2

## PMC3834778 F5
Genes: MMP13, MMP14, MMP1, XIAP, BAX, MMP9, MMP1A

## PMC6784043 F2
Genes: TLR2, MYD88, IRF1, SYK, CARD9, NLRP3, MDM2

## PMC7520695 F3
Genes: MYD88, IL1R1, TRAF6, IL1RAP, MAP3K7

## PMC3794211 F2
Genes: APP, TBP, FUS, REST, HTT, LRRK2, ADAM10, SNCA

## PMC3276354 F1
Genes: GSK3B, APC, RHEB, TEF, LRP6, LRP5, SOST, MTOR

## PMC7545020 F4
Genes: CRP, STAT1, STAT3, HAS2, HIF1A, PIAS3, TLR4

## PMC7891830 F2
Genes: ARFGEF2, TRAPPC2, CGN, ATP2C1, FGD1

## PMC7518784 F2
Genes: IL17A, IL22, CXCR2, CXCR1, STAT3, IL22B, BRAF, KRAS

## PMC7281113 F1
Genes: IK, CDH5, BAD, PTEN, TFF1

## PMC7949100 F1
Genes: AR, MED1, CYP17A1, CDK7, AKR1C3, AKR1C18

## PMC4770165 F1
Genes: ARNT, CYP1A2, AHRR, CYP1A1, AHR, CYP1B1

## PMC7123827 F4
Genes: CD86, CD4, APC, CD80, CD28

## PMC7675406 F3
Genes: CCR2, CCL12, VWF, CCL2, ICAM1, ICAM2

## PMC6938582 F2
Genes: ATF3, IRS1, STAT3, IGF1, TSC2, TSC1, MTOR, EGFR

## PMC5364541 F8
Genes: STAT1, OAS2, OAS3, STAT2, OAS1A, IRF9, OAS1, OAS1G

## PMC6880770 F6
Genes: ACLY, ACE, SPEN, TH, PMVK, ACADL, FOS, MVD

## PMC1768457 F1
Genes: PIGQ, MYD88, TRAF6, LBP, CD14, TLR4, GPI

## PMC4493570 F6
Genes: NPR1, BIN2, EBF1, EBF2, BAK1

## PMC7604396 F1
Genes: EGF, MAK, KRAS, GRB2, EGFR, SOS1

## PMC5471512 F8
Genes: UNK, IRS1, AKT1, AKT2, PTEN

## PMC7470443 F1
Genes: EDA, RPIA, LDHA, RPE, MAEA, PTS

## PMC4533766 F7
Genes: MGMT, ACP4, ACP2, C2, C3

## PMC7552046 F6
Genes: MAVS, IRF3, CHAD, IRF7, IFNAR1, IFNAR2

## PMC4976833 F1
Genes: LATS2, LATS1, MOB2, TAFAZZIN, MST1, AMOT, SAV1

## PMC7196462 F2
Genes: SMAD3, SMAD2, TF, SMAD4, TRF, DROSHA, TRIM33

## PMC7905058 F3
Genes: HNRNPK, RAC1, HIF1A, SENP1, DAB2IP

## PMC6912516 F2
Genes: ACVR1, BMPR2, SMAD5, SMAD1, ACVR2B, ACVR2A

## PMC4961994 F2
Genes: ZEB1, ZEB2, FOSB, HMGA2, TWIST2, TWIST1, JUNB, TGFBR1

## PMC5380843 F8
Genes: MAVS, TBK1, IRF3, TOP2A, ATM, CGAS, IRF7

